# Thyroid Neoplasm

Organism: Homo sapiens
Source: Enrichr library DisGeNET
Set type: genes associated with a disease
Resource: https://www.disgenet.org

Genes (475):
ABCG2, ABI3, ABI3BP, ACKR3, ADGRE5, ADGRG7, ADRA1A, ADRA2B, AFAP1L2, AKAP4, AKAP9, AKT1, AKT3, ALCAM, ANGPT2, ANXA1, APAF1, APC, APEH, APEX1, APRT, AQP3, AQP4, AR, ARG2,
ARHGAP24, ASAH1, ASCL1, BAAT, BAG3, BAK1, BAX, BCL2, BDNF, BIRC5, BRAF, BRD4, BRS3, BSG, BUB1, CA12, CAD, CALCA, CAPN5, CBX1, CBX7, CCDC6, CCKBR, CCL2, CCL21,
CCND1, CCND2, CCND3, CCNE1, CCR6, CCR7, CD40, CD40LG, CD44, CD82, CD86, CDH1, CDH6, CDK5, CDKN1A, CDKN1B, CDKN1C, CDKN2A, CDKN2B, CDKN2C, CEACAM1, CEACAM5, CEBPB, CKAP4, CLDN4,
CLDN7, CLU, CNR2, COL18A1, COPS6, COPS8, COPZ1, CPAP, CRABP1, CREB3L2, CSF2, CST6, CTNNB1, CTSB, CXCL10, CXCL14, CXCL8, CXCR4, CXCR6, CYP19A1, CYP2B6, DAP3, DCN, DCTN6, DHRS3,
DICER1, DIO2, DPP4, DUOX1, DUSP26, E2F1, ECM1, EDNRA, EGF, EGFR, EGR1, EIF2S1, EIF4E, EMSY, ENPP2, EPO, EPOR, ERBB2, ERBB3, ERC1, ERRFI1, ESR1, ESR2, ESRRA, ETS1,
EWSR1, F3, F9, FAS, FASLG, FBLIM1, FGF2, FGFR2, FGFR4, FHIT, FLI1, FLT1, FLT4, FN1, FOS, FOSL1, FOXA1, FOXA2, FOXE1, FOXO1, FSCN1, FUCA1, FZD1, GAPDH, GAS5,
GATAD2A, GDF1, GDF15, GFRA1, GH1, GHRH, GNAS, GNB3, GOLGA5, GOPC, GPC3, GPR42, GPX3, GRAP2, GSM1, GSTK1, GSTM1, GSTP1, GSTT1, GTPBP4, HBB, HCAR3, HHEX, HIF1A, HLA-C,
HLA-G, HLTF, HMGA1, HMGA2, HNF1A, HNF1B, HOXA9, HPGD, HPSE, HRAS, HSPG2, ID1, ID3, IDH1, IDO1, IFI27, IFNA2, IGF1, IGF1R, IGF2, IGF2BP3, IGF2R, IGFBP5, IGFBP7, IL17RB,
IL1B, IL2, IL6, INSL3, ITCH, ITGB4, ITIH5, JUN, JUP, KAZN, KCNIP3, KDR, KHDRBS1, KISS1R, KIT, KLRC4-KLRK1, KLRK1, KRAS, KRT19, LASP1, LCN2, LGALS1, LGALS3, LIMD2, LINC00312,
LMNA, LMTK3, LOC110806263, LPAR2, LRP1, LRPAP1, MAD2L1, MADD, MALAT1, MAP2K7, MAPK14, MBD1, MBTPS1, MCM5, MCM7, MDM2, MDM4, MEN1, MET, MGMT, MICA, MINPP1, MIR100, MIR146A, MIR150,
MIR18A, MIR197, MIR19A, MIR204, MIR211, MIR217, MIR221, MKI67, MLH1, MMP11, MMP14, MMP2, MMP9, MMRN1, MOS, MSH2, MST1, MT1G, MUC1, MYCL, NAT2, NCOA4, NDRG2, NDUFA13, NECTIN1,
NES, NFKB1, NGF, NKX2-1, NME1, NNMT, NOTCH1, NOTCH3, NOTCH4, NR1D1, NRAS, NRCAM, NRG1, NTRK1, NUPR1, P2RX7, PA2G4, PAK1, PAX8, PCLAF, PCM1, PCNA, PCSK2, PDCD1, PDCD4,
PDE5A, PDGFA, PDGFB, PGF, PIK3CA, PIK3CB, PIK3CD, PIK3CG, PIN1, PJA2, PLAG1, PLAU, PLAUR, PLK1, POSTN, PPARD, PPARG, PPP1R13L, PRDM2, PRKAR1A, PRKCD, PRKCE, PROM1, PSMD9, PTCH1,
PTCH2, PTCSC3, PTEN, PTGDS, PTGES2, PTGS2, PTH, PTH1R, PTK2, PTPRJ, PTTG1, PTTG1IP, RAB11A, RABGEF1, RAD52, RAD9A, RAP1A, RAP1GAP, RAP2A, RASAL1, RASSF1, RASSF10, RASSF2, RASSF5, RASSF7,
RBBP4, RET, RHOB, RIMS2, RITA1, RLN1, RLN2, RNH1, RPE65, RPIA, RTN4IP1, RUNX2, RXRA, RXRG, S100A1, S100A4, S100A6, S100B, SAI1, SCD, SDC1, SDC2, SDHC, SDHD, SELP,
SEMA6A, SERPINB5, SGSM3, SHC3, SHH, SKP2, SLC12A9, SLC16A2, SLC26A4, SLC2A1, SLC2A14, SLC2A3, SLC5A5, SLCO6A1, SMAD4, SMAD7, SNX5, SORT1, SOX11, SP1, SPAG9, SPP1, SRC, SST, SSTR1,
SSTR2, SSTR4, STAT3, STC1, TACSTD2, TAF1, TAFAZZIN, TAS2R38, TCF7L1, TCL1B, TCO, TEP1, TERF2IP, TERT, TF, TFF3, TFG, TG, TGFB1, TGFB3, TGFBR2, THBS1, THRA, THRB, TICAM2,
TIE1, TIMP1, TIMP3, TJP1, TKTL1, TLR3, TMED7, TMED7-TICAM2, TMEM184C, TMPRSS4, TMT1A, TNF, TNFSF10, TP53, TP53BP1, TP63, TP73, TPCN1, TPM3, TPO, TPR, TSE2, TSG101, TSHR, TSPO,
TTF1, TXN, TXNIP, TXNRD2, UBE2C, UBE2D3, UCP2, UVRAG, VDAC2, VEGFA, VEGFC, VEGFD, VHL, WDR1, WNT5A, WT1, XIAP, XPO5, XPR1, XRCC3, YAP1, ZIC1, ZNF331, ZNF395, ZNRD2
